# neuron maturation

Organism: Danio rerio
Source: FishEnrichr library Phenotype GeneRIF Predicted zscore
Set type: genes predicted for the term from their co-expression with genes already linked to it

Genes (68):
adarb1a, aicda, apc, appa, appb, arnt2, atp6ap2, avpr1ab, cacna1ab, cacng2a, ccdc136b, cdk5r1b, celf2, clstn1, cnr1, cntn2, cxcr2, cyp19a1a, diras1a, dpysl3, eno2, fez1, fgf1a, fgf23, fgf5,
gabrb2a, galr2b, gap43, gcgrb, ghsra, hsp70.3, hsp90aa1.2, ifng1r, isl1a, kcnip3b, kif1b, kif5aa, kiss2, lmo4b, lnx2a, lurap1, msi2b, nav3, ndrg4, npas4a, npas4l, nsfa, ntrk3a, nxph1, olfm1a,
olfm1b, p2rx3a, pak1, pcdh15a, pth4, rxfp1, scube1, septin6, sim1a, snap25a, stmn4, tafazzin, tcf7l2, tnni1a, vat1, zic1, zic2a, zic3
